microRNA set: GO0010940 positive regulation of necrotic cell death
Species: Homo sapiens
Database: miEAA, miRWalk GO mature

microRNAs (7):
- hsa-miR-203a-3p
- hsa-miR-504-5p
- hsa-miR-98-5p
- hsa-miR-19a-3p
- hsa-miR-106a-5p
- hsa-miR-146a-5p
- hsa-miR-21-5p
